microRNA set: Dph7
Species: Mus musculus
Database: miEAA, miRTarBase mature

microRNAs (8):
- mmu-miR-1195
- mmu-miR-141-3p
- mmu-miR-200a-3p
- mmu-miR-3106-5p
- mmu-miR-546
- mmu-miR-5113
- mmu-miR-3089-5p
- mmu-miR-24-3p
